# Neg Reg Oxidative Stress-Induced Neuron Intrinsic Apoptotic Signaling Pathway (GO:1903377)

Organism: Homo sapiens
Source: Enrichr library GO Biological Process 2026
Set type: genes annotated to a Gene Ontology biological process
Resource: http://www.geneontology.org/

Genes (9):
AKT1, ATF4, FBXO7, HIF1A, NONO, PARK7, PINK1, PRKN, PYCR1
